Organism: Caenorhabditis elegans
Source: Gene Ontology annotations
Aspect: biological process
Evidence codes: IBA biological aspect of ancestor; IMP mutant phenotype

Genes annotated directly (2):
- ercc-1 (ERCC1-like central domain-containing protein): involved in, IMP PMID:16549501; IBA
- xpa-1 (XPA C-terminal domain-containing protein): involved in, IMP PMID:16549501; IBA

Further genes annotated to more specific terms (1):
- R04F11.3 (DNA polymerase delta subunit 3)

GO term: UV-damage excision repair
A DNA repair process that is initiated by an endonuclease that introduces a single-strand incision immediately 5' of a UV-induced damage site. UV-damage excision repair acts on both cyclobutane pyrimidine dimers (CPDs) and pyrimidine-pyrimidone 6-4 photoproducts (6-4PPs).
Identifier: GO:0070914
Synonyms: UV-damaged DNA endonuclease-dependent excision repair; UVDE-dependent excision repair; UVER
Parent terms: is a DNA repair; is a cellular response to UV
Child terms with annotated genes: DNA synthesis involved in UV-damage excision repair (1)
